Organism: Homo sapiens
Source: Human Phenotype Ontology gene annotations

Genes with this phenotype in their diseases (9):
- AR (androgen receptor): Complete androgen insensitivity syndrome (ORPHA:99429, frequent)
- CYP17A1 (cytochrome P450 family 17 subfamily A member 1): Congenital adrenal hyperplasia due to 17-alpha-hydroxylase deficiency (ORPHA:90793, occasional)
- EPS8L3 (EPS8 signaling adaptor L3): hypotrichosis 5 (OMIM:612841)
- GJB2 (gap junction protein beta 2): autosomal dominant keratitis-ichthyosis-hearing loss syndrome (OMIM:148210, 1/1)
- GJB6 (gap junction protein beta 6): Hidrotic ectodermal dysplasia (ORPHA:189, occasional); Clouston syndrome (OMIM:129500)
- GNRH1 (gonadotropin releasing hormone 1): hypogonadotropic hypogonadism 12 with or without anosmia (OMIM:614841)
- HR (HR lysine demethylase and nuclear receptor corepressor): alopecia universalis congenita (OMIM:203655, 11/11)
- ITGB4 (integrin subunit beta 4): epidermolysis bullosa, junctional 5A, intermediate (OMIM:619816, 1/2)
- NR5A1 (nuclear receptor subfamily 5 group A member 1): premature ovarian failure 7 (OMIM:612964, 2/9)

Phenotype: Absent pubic hair
Absence of pubic hair.
Identifier: HP:0002555
Parent terms: is a Absent hair; is a Abnormality of the pubic hair
